# C20orf27

Organism: Homo sapiens
Source: miEAA, NPInter mature

microRNAs (2):
- hsa-miR-3151-5p
- hsa-miR-320e
